Organism: Homo sapiens
Source: ChEA3, ARCHS4 co-expression library
Content: the 300 genes whose expression follows the factor's most closely across public RNA-seq samples

Co-expressed genes (300):
TYRL DDX10 COPB1 ZNF492 SIM2 KLK2 ANKRA2 GYG1 SLC51A RGPD5 HDGF U2AF2 TRAF7 FAF2 NKX3-1 TRGV9 GANAB SZRD1 ZNF713 TCF23 ZNF430 ELMOD3 NELFB PRPF19 NACC1
STON2 ZNF793 TPM3P9 MOGS PRKCSH VARS1 LRRC59 ZNF570 JAM2 CENPB ZNF626 BAG6 ZBTB8B TAOK2 SDF4 FLII ALLC ZNF598 FAM221A PPP5D1P MPV17L ZNF99 NFE2L1 DNTTIP2 APH1A
NAF1 NIM1K MGAT4B MINK1 MCF2L2 PKM OR7D2 SLC4A2 EIF4G1 NUCB1 PODNL1 LHFPL5 ZNF674 AR TRIM28 HNRNPL ARF3 CLUH ZNF562 TRIM73 INTS1 EIF5A ARHGDIA AKT1 PCDHA4
PPP6R1 INPPL1 CATSPERG PES1 PTPA ACTN4 USP5 LMNB2 CHMP4B CCDC38 DAZAP1 CARM1 HCAR1 SEC61A1 TMEM259 UPF1 ERF PBOV1 FAM153CP TRPM8 ZNF813 KLC3 ZNF568 ZNF415 WDR1
RAB35 BSG PKD1L2 ZNF891 AP4S1 ATXN7L3 PLA2G4C NOP9 SLC26A8 EFCAB6 TMEM105 GNB2 PRRC2A ZNF850 LASP1 YBX1 ZNF431 LETM2 SPATA6L ZNF382 MORN3 P4HB CA5A CABP4 CTDNEP1
HNRNPUL2-BSCL2 ZNF774 NPFFR1 FER1L5 CRPPA RIMS2 TMED9 ISY1-RAB43 CAPNS1 UBXN2A GNB1 GAGE10 ZNF708 NCLN CSNK1G2 ATAD3A YKT6 EEF2 TKT TIGD1 SLC36A2 HIRA SMG5 PRKACA HOMER2
ZNF286B CHD9 KIF6 FBXL19 MYH9 GIPC1 RAB5C LINC02210 HNRNPUL1 PCDHGA8 SH3BP5L GALR1 TMEM266 EIF3B HINFP SCRIB RPL8 GATAD2A POGK ZNF614 ANKRD52 ASPA RAB1B ZNF667 ZNF320
SUZ12P1 TCEANC ZNF649 CERS2 CIC ZNF527 PPP1R9B SCAF1 MRPS17P1 MTRF1LP2 HTR3B TLCD2 LAMP1 ARRDC3 GLYR1 INF2 ZNF490 PBX2 ZNF765 ZNF716 CA5B TDRD1 NOMO2 SND1 SMARCD2
F2RL3 ZNF829 TCAF2 CYP4F8 PDZD7 IZUMO2 HNRNPAB DNAJC5 SNRNP70 NXNL2 CAPN1 ZNF506 POU5F2 DVL1 NIBAN2 MTA2 FLNA TCEANC2 KCNV1 GYG2P1 CCNB3P1 PPP1R12C TSLIG3C ATP1A4 ZNF577
ZNF567 MLLT1 BLTP2 MYO1C SSRP1 ZNF292 ZNF273 CFAP69 TMEM213 OLA1P3 TRIM13 STEAP2 THAP6 CHRNA2 CHPF2 SBF1 ZNF737 CATIP ZNF680 FAM120A ABHD18 TFE3 ZNF736P6Y ZDHHC5 AP2M1
EIF4H LRRD1 GRINA DELEC1 ABL1 PKD2L2 CNBD2 ZNF969P SLFN12L CATSPERB PIEZO1 MTND4P30 EIF3C OR11A1 ATP1A1 PKN1 HDLBP IRAK1 TPD52L2 INCENP TMEM68 SEPTIN9 ADAM15 CCAR2 PFN1
UQCRHL GTF2IRD2 CFL1 DOP1B POLN INO80E ARL17B DNM2 ACBD7 MAZ TMC2 PTPN23 PNPLA6 ZBTB3 UBTF KRTAP13-1 HYKK AP1S1 PGBD4 CPAMD8 PLXNB2 ADAM3A CDC42BPB NUGGC ZNF419

Transcription factor: ZNF615 (zinc finger protein 615)
